Organism: Homo sapiens
Source: Harmonizome dataset JASPAR Predicted Human Transcription Factor Targets 2025
Set type: transcription factor
Association: target gene-transcription factor associations predicted using known transcription factor binding site motifs
Measurement: association by computational motif search

Genes (1736):
RUNDC3B, ZKSCAN3, FAM25G, H4C15, CRLF2, AKR1C1, NLRP4, CDC73, ASDURF, RGPD3, CYP3A7-CYP3A51P, CYP4F11, GTF2IRD1, MAGEL2, RNASE7, FRMPD2, TRIM6-TRIM34, PRPS1L1, CDCA4, RASSF8, HLA-DQA1, LBP, DMTF1, H3C7, TTR,
IFNK, KIR2DL4, NANOS3, SOCS4, CCL5, LOC100996750, FCRL6, ZNF705A, GBP7, OR4F17, VEPH1, VPS72, POU5F1B, OSBPL10, GLIS3, SERPINA6, SPDYE2, LILRA6, CD163L1, PXDNL, GPR87, SPDYE2B, CDH19, SYT14, PADI1,
MMP12, DNPEP, SRI, SELENOP, DIO2, TRAPPC8, DKK4, SLC10A2, DEFB103B, ZNF41, SGCD, SLC38A1, CORO7-PAM16, PMEL, FABP9, STATH, NCAN, CCL15, GPR149, GAGE12B, NME2, GYG2, OR13C2, CEMIP2, IQCF1,
NPIPA5, DDHD2, DUSP28, EXOG, OR2T6, KRTAP4-9, IL31RA, GCLC, GPD2, CACNA1D, NUP35, ABCA12, ARID1B, OTULIN-DT, RELA, SPDYE1, FGF13, AKR1E2, SYNPO2L, TMIGD3, SGK3, HSPB3, PIK3C2G, HTATIP2, CCL20,
ZNF606-AS1, PRAMEF26, SLC22A14, SLC38A8, LRRC28, LPXN, ANGEL1, CEACAM21, ACTBL2, FCGR1A, MUC22, MRPL37, PRR20E, ANKRD42-DT, ANKFN1, CD22, KRTAP3-2, RNF148, SLC9A8, CRIPTO3, OR5AR1, RUNX2, CASP14, LGSN, TMEM219,
OR5AS1, OR9I1, DNASE1L3, MRGPRX4, CD36, WDPCP, RNASE1, KRTAP13-3, HPX, SMARCAL1, SNX10, CNOT6, ETDC, REP15, DAPK2, TFEC, KIF20B, LRRC53, TNFSF13B, CHI3L1, SPATA31D4, SPATA31D3, OR11H6, BBC3, C1D,
TRIM54, IFNA7, SPX, GABRR3, ANKRD20A1, HLA-DOB, MSANTD4, WBP2NL, PNKD, IL36G, H2AC11, TMA7B, TRIM51G, IL33, PLAC8, IQCJ-SCHIP1, OR52N4, UBAP1L, FGF1, CLDN12, OR12D3, IL17F, LGALS12, CD200R1, BBS2,
GPNMB, SLTM, DLC1, CLEC6A, ADGRE2, SPACA7, PRAMEF15, PDE8B, OR1D2, OR12D1, ZNF891, ZNF10, AGO3, C1QTNF1, RPS27, SETD4, PGC, RGL4, JAKMIP2, FMC1-LUC7L2, C4BPB, PATE3, BPIFA1, CHURC1-FNTB, METAP2,
ZNF83, VCX, DIDO1, OR13C9, OR13C5, SEC14L6, PSMB5, FXYD1, ZNF562, CCDC70, CD109, TMEM156, UBC, VIT, ZFYVE26, ASMT, BABAM2, CLU, TMEM144, PCDHA9, CYB5R2, OTOL1, OTUB2, MSANTD3, MAP1LC3A,
MYZAP, YJU2B, IAPP, IBSP, TAC1, MOGAT1, DCSTAMP, TAFA2, DHX34, PITRM1, ZNG1F, OR2T5, OR8B4, TIMP1, ASB11, YIPF1, CDH6, SPNS1, CLCA2, TPBG, CAPN2, AKAP17A, KRTAP5-7, FXYD2, CSDE1,
MMACHC, SERPINB8, OR51E2, OR51C1, ADH1B, COBLL1, SLCO2B1, MGP, FAM184A, COL10A1, OR5BS1, OR5A1, CLDN2, INF2, OVCH2, TRAPPC3L, TEX264, SCGB2A2, PRDM9, FAM236C, PDCD1LG2, CCRL2, TGFBR2, ITPKC, LEKR1,
MMP25, IL23A, RNPEPL1, CCDC198, MAPRE2, UBE2NL, PTGDR, NT5C1B-RDH14, ZNF185, GKN1, PBX1, PPM1B, SIK2, CLN8, PLP2, THOC6, GARIN1B, LRRC43, YAE1, DEFB135, FAH, PPDPFL, ASAH2, EMP1, MICALL1,
SPINK6, VN1R2, HLA-G, UBE2E3, SAXO5, CEACAM6, ENTHD1, LY6K, C2CD5, TAS2R10, TAF11L11, ZNF613, KRTAP19-4, NAB1, ADH7, RIMBP2, HHIPL2, CCDC30, APOBEC2, HTR1E, NOX3, TAFAZZIN, SLC6A17, OGT, SCARA5,
SLC22A10, CNKSR2, DPY30, GTF2H2C, DUT-AS1, CLEC7A, CFHR4, VWA5A, NAT8, CALHM3, PMCH, EPC2, ODAM, SNX20, BBX, GZMB, CSNK1G3, GSTO2, KLC1, MYOCOS, ANXA10, TRIM40, ACOT9, ABCA13, TAS2R42,
SCYGR10, PPP1R21, TMEM265, CYP3A5, NEU2, FUCA2, TMEM209, PBDC1, SCGB1D4, SPANXN1, SPANXA2, SPANXB1, KCTD11, KRTAP6-3, DNAJC10, ABCB4, CPNE5, MFAP2, PFN2, ACRV1, TTC12, LGALS9C, SPEM2, SLC22A16, KRT28,
TRIM43, TRIM38, OR2C3, XAGE1A, EIF5AL1, NDUFA2, RNASE9, OR10H1, CPA4, PCNX2, DNAH8, IFNA17, KRTAP22-2, ARL14, ATAT1, MRLN, GTF2I, KRTAP19-8, CD300E, PILRA, ZFAND3, SLC25A23, PP2D1, CELA2B, BTNL3,
SAMD13, KLHL40, ERCC1, IMPACT, AP2B1, NLRP2, ZP4, IFNA10, TXNDC9, DDI2, LRRTM3, ZNF226, MDH1B, FASTKD2, ZNF429, HSD17B3, CPA6, TEX50, PLB1, OLFM4, PMPCB, MRPL41, TRIM64C, ATP10A, ZNF614,
CCDC159, CLDN18, ADAMTS12, AADACL3, CYB5B, DDR2, TULP2, PSMB11, OR4N5, KRTAP12-2, BEST4, FCRLA, MFAP4, RHOD, HLA-B, CD101, CENPI, PSORS1C1, PRKD1, SLAMF8, CALHM6, OR52B2, RGS18, RAB19, AGXT,
CYP2S1, OAS1, TTC23, ACMSD, HNRNPCL4, EMCN, PAPPA, NCR1, IL26, GSG1, NTS, OR4K14, SPRR1B, PIKFYVE, OLR1, POTEF, ZAN, PSMD14, FASLG, MINAR2, ANO3, IL22RA2, FBXO28, PLOD3, VWA2,
LY6S, IRAK3, ARMCX5-GPRASP2, NAPG, BLOC1S3, VPS25, PKHD1, CDSN, MCTP2, CSRNP3, TIMP4, ZNF567, DEFB108B, RIMKLB, IL32, OR10G4, PRNP, S100A2, ZNF679, INPP1, TINCR, BTBD16, PPP2CB, CTSH, VAMP4,
CHGA, RERGL, SFTPA2, HYAL4, KRT13, EFCAB10, MRO, MYRFL, LCE2D, TCHH, OPN3, SGCG, UGT2B4, HLA-DQB2, OR8J3, FAM219B, SH3GL2, NOLC1, LRIT2, CPLX2, SEM1, DEFB103A, IGSF23, SNRPA, CIITA,
NFIA, CLIC5, ATAD1, SMIM20, CD300LB, KLRC3, ALAS2, NETO1, LY9, DMD, SPACA5B, DEFB104B, HRC, SPMIP11, SPDYE8, UTP3, GDAP1L1, CNGA3, ZNF664, OR11H7, NBPF19, THUMPD3, SRGAP2, IFRD1, BET1,
GFRAL, TM9SF4, DTX2, CASP8, BCL2A1, SCYGR7, CLDN25, CCR5, SRP72, SATL1, ZNF711, SSU72L3, ARHGAP9, IFT43, STON1-GTF2A1L, PCMT1, RBM3, OTOGL, LIPK, REG3A, TIPARP, ZNF559, FAM3C, PRR9, NLRP8,
IGF2R, RNASE6, LIN28B, ARPIN-AP3S2, TMEM81, OR10Z1, OR10A6, TOMM40, HPSE2, FXR1, OR5B2, STON1, NOX5, STAM, AMPD1, SH3D19, SNN, MCMDC2, GABRA5, OR8G5, HMHB1, OR4A16, SLC45A2, PCDHA6, OR4A5,
ZSCAN9, OR4D9, IGFLR1, ARF5, ATP13A3, DYNLT4, GPHRA, NUF2, CSF1R, TPRX2, TCEANC, ETS2, DISP1, EMILIN2, CTRB1, DNM3, SPRR2D, PRAMEF6, STS, RNF212B, LYST, KRTAP9-2, KRTAP19-5, SEMA3C, N4BP3,
LGALS7B, TET2, TMEM150B, CD84, TDRD3, SLU7, SYP, ARL14EPL, RND3, KLHL41, RSL24D1, FKBP1C, TEX47, TBC1D26, PCDH17, PRAMEF11, PRAMEF4, KRTAP21-3, PAEP, SRD5A3, TRIM9, OR4K5, SRRM5, ACCSL, SERPINA12,
FPR2, SPATA21, ATG101, PTPMT1, FLNC, IL36A, TRPV3, MUL1, SERPINE1, KIR2DS4, LYPD1, NLRP1, PRAMEF9, RIMS1, ERI1, GIMAP4, UGP2, RAET1E, CPNE8, LRRFIP2, ZNF623, SLC18B1, PLPP6, TNIP1, TFAP2B,
SMR3B, OR4D6, CRISPLD1, MGAT5B, OR4C46, HPS5, NPS, SLFNL1, FAM133A, APOC3, LONP1, TRAPPC5, OR10R2, OR2B3, RRP15, NRXN1, SNAP25, CCL23, SLC35G2, KLK2, MINPP1, TMT1B, LRIF1, NXF3, SIGLEC10,
STRA6, CIMIP1, DMPK, TOM1L1, OR4C45, DAW1, ITGB1, LAMC2, GIMAP6, CLVS1, SNX29, NPIPB2, ADH1A, XAF1, NPM1, NOC3L, KRTAP5-10, LYPLA2, USP17L2, USP17L7, TCP11, CREB5, C5AR2, ZNF485, CRKL,
DEFB130A, DEFB130B, MGMT, OR8G3, ZNF782, KRTAP9-8, KRTAP9-4, PXYLP1, MAPK13, IL19, PTMS, AKR1B10, SLC67A1, TEX13D, CHST11, CAMK4, KIAA1210, DYRK1A, SNRNP200, ADAMDEC1, FKBP2, SSTR2, PIK3CG, COL17A1, TTC21B,
CLDND1, RPN2, RPS3, SLC6A5, SCGB1D2, RGS9BP, PI3, DUSP14, FGB, ATP1A4, IFNA21, BPIFC, CTSW, RASSF4, CNRIP1, CLK4, LRIT3, OR2AJ1, RPL39L, SBK3, SHISAL1, CREB3L4, KCTD18, RNF182, ZFP91,
HBZ, GNB5, ATP6V0D2, MLLT11, OR4C6, CPO, PSMD9, SACM1L, FAM90A1, PRAMEF10, LORICRIN, APOBEC1, MAGEB2, TMCO2, AQP3, IFNA2, CCDC160, SPATA12, HSBP1, ESYT3, SLC2A14, KCNMB3, BRIP1, ZEB1, THBS1,
LBX2, IGBP1, KRTAP10-11, ADGRA1, CTAGE8, DGKB, MFF, PCNX4, FBF1, OR10G7, MANEA, REXO2, GUCA1C, TNFSF11, EQTN, AP4B1, ARSG, LRRC74A, FAM107B, POLR1H, FCRLB, LILRA1, ANTXR2, VTI1A, FAM236A,
CRISP2, OR7D2, SULT1C4, KHNYN, ABCG1, CFAP44, TRAK2, OR6K6, TMEM260, ERMP1, HEPH, BTN3A3, DCAF4L2, DTD1, TRIM48, CD6, SIGLEC11, LCE3B, ANGPT1, POLR1B, MMP9, SCYGR2, CARD14, NDUFA9, AKAP3,
MGST2, ZNF512, HMOX1, IRF2-DT, TRIB1, LRRCC1, MTMR11, DRC8, TAL2, GPR34, HAUS4, SNAPC5, DYNLT3, ZBTB16, CFH, RHOBTB2, MMP10, NGF, WFDC6, CD207, SERTAD2, SGCA, OR4F15, IFNA6, OR4K15,
MYT1L, LILRB4, KRTAP9-3, PCED1B, HKDC1, MAPKAP1, GJA1, SH2D1B, TRIOBP, CHD1L, FMO5, LAG3, SLC10A5, NLRP2B, TAS2R30, SFTPB, MPP3, KRTAP10-4, RHOBTB3, ZSCAN4, PECAM1, SBF2, EEF1AKMT3, CLCF1, TRMU,
KRTAP19-1, NTPCR, KRTAP9-9, H3-3B, POGLUT1, IFNA4, OR9A4, PARP4, NUDT10, LCA5, PLAU, NUMB, INO80B, LMOD3, HBD, FLG2, IFI44, SERPINH1, ECM1, GTF2E2, GOLGA8R, GOLGA8O, LRRC2, CCL7, SMIM10,
VGLL4, LRRC1, PADI4, GLO1, ZNF548, RBM25, CXCL17, PTN, RLF, CHRNA6, LIMS3, CCDC187, GET1, TAAR9, EVI2B, ADORA2A, DDR1, CD180, FGFBP2, MMP3, PTHLH, CLEC4E, CDC42SE2, CPB2, CEP295NL,
BCHE, CCDC152, SFI1, ZSCAN21, ACOX3, RASSF3, CGNL1, CSF1, ALDH3A2, CNDP2, SLC6A14, IFNA13, FDCSP, KRTAP22-1, KIF1C-AS1, PRAMEF17, MS4A7, MS4A14, GSPT2, RDH13, NEU3, C1QTNF9, PLEKHM3, RTN4, SNX27,
LMO3, NUDT4B, SPANXN4, NR5A2, CD70, ATP7A, PGK1, PCDHGC5, TMEM92, SLC44A5, ST3GAL3, IARS1, PARVA, LOXL2, RAB11A, PF4V1, UVSSA, STARD10, OPALIN, SLAMF9, OSTC, DMAC1, DRAXIN, SCGN, METTL9,
NOL12, PRDX5, MRPS16, ARHGEF2, LSM14A, ZC3H3, IPO5, REELD1, TAS2R1, NOXRED1, RPL26L1, ZNF311, OR4S2, ASCL4, ADAM18, CHMP4B, ARMCX1, ELK4, SDR42E1, HLA-DRA, RFC5, SH3RF2, BCO2, MRC1, MAGEA10,
OR8B2, IL9, LINC02268, OR14A2, SLC25A21, TMEM273, PTH1R, DUSP12, OR2AK2, ETDB, PLCB1, LRRC71, OR8B3, NDUFB4, TSPY10, CSNK2A2IP, EBLN1, CSTA, ITPRID1, ROCK2, MRPL33, CSN1S1, OR4Q3, TRAF3IP2, ARSF,
BUB1B-PAK6, TIMM50, CRNN, GPR107, TIE1, KIAA0408, MAGEB5, IQCJ, RPRD1A, TAS2R39, LIPG, ZNF235, SLC36A2, CDR2L, TEKT5, PROK1, HINT3, C1QTNF2, CD63, GCC1, FAM181A, ARHGAP10, FSHB, RPA4, OR10H2,
NANOGP8, MLPH, MED28, ATP6V1B1, SCYGR4, MINDY1, PRUNE1, SLC8A1, RAG2, GKN2, TMEM198, OR1K1, ZNF396, CBLL1, OR6N1, TRAPPC6A, CHD9NB, ZNF596, MYLK3, CES4A, AZIN1, PSAPL1, GOLGA8Q, MMP8, OR4M2B,
RBM33-DT, IFNB1, PXT1, IL2RB, NWD1, LACTBL1, RGS21, PZP, PTRH2, SMAD4, BNIP3L, NKAPD1, OSTN, MMP27, PTS, AURKB, BZW1, SPATA32, PI15, OR10A4, SMPD1, MATN3, CDK7, TTK, OR2B11,
OC90, SLC22A9, ATF7IP2, APOBR, ZNF547, NOTCH4, TDP1, RPL19, PEDS1, POSTN, PRC1, LGALSL, TYRP1, CCDC190, SLAMF7, OR10A3, NUDT15, SUCLA2, TIPE3, DCBLD1, OR6K3, BBOX1, IFI30, LNC-LBCS, KIF21A,
CCDC32, PCDHGA2, TMPRSS15, DCLRE1A, LY6G6F, NHLRC2, LY6G6F-LY6G6D, SOD3, LRRN4CL, CLCN5, APOBEC3C, HS3ST2, AQP2, SEPTIN14, ODAPH, IFTAP, SCAMP3, NUDT19, ST3GAL4, KRTAP4-8, ZNRF2, LELP1, STXBP5L, AKR1C2, MINDY4B,
EFCAB13, PAGE1, CTNNA2, GAD1, ZBBX, PCDHA5, NLRP11, TAF10, PARP8, LIN28A, LY96, PLCD4, TRRAP, HRNR, JADE1, TSBP1, STMN2, PLGLB1, VGLL3, PDE6H, ATG9B, U2SURP, FABP12, OR3A1, ARAP3,
MS4A5, LCP2, P2RX7, INSIG1, SUCLG2, HMGCS2, MOGAT3, F2RL2, AGTR2, PRAMEF7, BRMS1L, IL1B, DHCR7, ZBTB10, NFKBIL1, TNFAIP2, ARK2N, STX19, PPA1, MYH16, TSR2, TAF3, OR10G8, CLRN1, KRT32,
PIAS1, SELE, TBC1D3I, BIRC3, ARL8B, SRPK2, DIS3L, TCEAL2, FAM227A, CBY1, SPANXD, CXXC1, DENR, FMO3, GLYCTK, HRCT1, DNAI2, SP2, CR2, TAAR1, UNC80, OR4F6, PCDHGC3, NR1H3, BAX,
OTOA, ZMYND15, WDR7, CRYM, MAFF, FBLN7, PRR32, SLMAP, SLC15A5, PLS1, KGD4, NEDD9, HERC6, MBL2, EPAS1, FPGT-TNNI3K, SLC35A5, TINAG, SAMD9L, P2RY10, MID1IP1, KLKB1, TAS2R3, APOE, PIGU,
DSCAM, MYO1B, CAPSL, RBM22, OR51I2, ITIH2, CLEC18B, UCP3, VASP, TPST1, TCP10L, OR10X1, DESI2, DUSP13B, ANKS4B, ZNF587, OR8K3, ZNF705B, EME1, ASIC1, LCE1D, DEFB112, VWA7, SPINK1, DEFA5,
COX5A, AWAT1, ZNF749, OR2T11, RFLNB, ERVFRD-1, OR10W1, EPS8, SRFBP1, GADL1, HINT1, EID3, SNX13, TMEM272, GPD1L, UBE2K, TMEM87A, DNASE2B, SIGLECL1, APOL5, SPTA1, TCAP, BCO1, LASP1NB, DENND6B,
TNMD, CAPN7, WWOX, MOB1B, SPTBN4, KDM4A, CLDN15, TAC4, TMEM220, AGRP, HOXA2, ITM2C, FLII, ZNF662, TCEAL4, GIMD1, SPATA31A3, GPR82, GALNT15, BMAL1, ZNF365, AK4, LDLRAD2, VTA1, SLC25A15,
MBOAT4, BASP1, OR4N4, OR4N4C, AGXT2, OR10A7, GPSM2, SOFU1, FABP3, CTSF, CSF2, FRMD8, RIMOC1, CYTH4, STK11IP, DDX46, OR6Y1, HTR3B, FGF7, TAS2R4, PM20D1, IFIT1, CFAP77, NAIF1, SLC25A25,
RAB9B, NKIRAS2, DEFB118, C1GALT1, LUZP1, TMEM252, KERA, INSL5, BMPER, PRPH2, MED12, TRIM61, IMMT, EIF1AY, STRADB, RNF32, USP50, TRIM5, OR56A3, GBP6, ZNF234, MIOS, KRTAP20-1, SOAT1, FANCM,
RSU1, PLSCR2, ATP5PB, OR52E1, VSIG1, KAT8, ZNF714, STH, MAGEA8, OR5T1, PABIR3, OR2G3, TGFB2, OSGIN2, RPL36, SEPTIN4, OAS2, OR52N1, BDNF, TAF11L7, SELENOI, RNF224, TRPC6, IL20, HBE1,
OR51B5, HBG2, FMNL1, MIURF, PPARGC1A, EPN3, KCNJ1, TUBGCP5, EHF, TAAR2, PHLPP1, USP17L8, VN1R5, GEMIN2, OR5K2, CYLC2, RNF10, IDH1, NRL, KMO, ABLIM3, SSU72L5, DSG3, PNRC1, AREG,
MPZ, PLEKHG6, RRAGC, DKC1, HTR2C, SPRR2G, CHID1, OR4Q2, TMLHE, OR2G2, DRC1, PNLIPRP3, CSNK2A3, KRTAP10-12, OR1B1, DOP1A, MYH1, FSD2, SPATA31D1, TRABD2A, USP25, RPL10L, LGALS14, EPB41L1, IL1R1,
INTS2, MYH10, TRHDE, KRT77, OR1M1, TAF11L13, RNF150, ATP2C1, OR6S1, VPS41, STK38L, LYZL1, ZNF605, CHFR, LIMD1, RSKR, OR4D2, ESRRB, TENM2, JCHAIN, BSND, DEFB107B, ERICH3, TNF, ALKBH7,
GATB, SND1, ZSCAN5B, ISCA1, ZNF302, SCGB2B2, CYP11B1, TXNDC2, LIPE, MKRN3, TRPV1, KRTAP10-3, RUNX1, MS4A15, FLNB, CYP27A1, KRTAP12-1, KRTAP5-11, RSPO4, ZNF267, IL33R, IL18R1, DBNDD2, TRIB3, FAAH2,
FSCB, ATAD5, UBTFL1, IL12RB2, PRAMEF1, SFT2D2, RPA3, FBXO9, GPR150, OR4K3, PPEF2, SHROOM3, SLC26A7, OR4F29, OR4F21, OR4F16, RNF185, GPR65, ERVW-1, KCNK4, LIPH, CD53, ANXA9, PCDHB5, SLC6A18,
DNAJB6, TM4SF1, TGM7, ZMAT2, S100A7, RGSL1, USP30, MPP4, RGS8, MXI1, HPRT1, PRXL2C, TRDN, TMPRSS11E, PHKA1, FABP1, LIPN, CHCHD2, DOT1L, GUCY1A1, APCS, ZNF559-ZNF177, EDDM3B, PDE4C, PRKG1,
CPE, UGT2B11, RBCK1, TRPS1, DNAJC18, AQP9, MPP2, CTSE, ZNF575, ZNF25, NPIPB6, GRAMD2B, PLCG2, OR1I1, LUM, CDX4, CFDP1, FAM3D, SLC6A7, CCDC157, OR6C1, LGALS3, GJB5, SLC48A1, SERPINA7,
SPDYE16, SLC25A41, OR1A1, IFNG, SF3B6, ZNF3, NIPA1, GLT8D2, HCFC2, ECHDC2, SYCP2, TRIM46, PLAAT1, GRAMD1C, PIK3R6, CABP7, KRTAP2-2, COPS5, GARIN1A, SLC25A36, SPATA31F1, TMEM86B, OR5D14, NCAM1, A4GNT,
ERVV-2, CPED1, OR10H4, APOH, PDE1A, BCL2L1, CIROP, GNAT2, ANXA1, TEX12, MGAM, WDR82, CLCA1, PPP1R1C, EIF2S1, SEC62, OR14A16, CYP3A4, HERPUD1, OR5K4, NBPF4, OR6F1, MMEL1, LMTK3, DCTN6,
DCLRE1B, UTS2, ZNF138, ATP6V1D, TAF11L3, GIMAP1, GIMAP1-GIMAP5, TGFBR1, DNAJB2, DNAJA3, BRWD1, FRMPD4, RTN4R, GLYATL2, ACY1, GPR152, KLF9, GPRC5D, TSC22D2, TRIM49D2, ATP10B, PLPBP, TOB1, SLC20A1, KLHL38,
HGD, PIP5KL1, COQ8B, MRPS26, LHFPL5, ZNF317, PRR19, UGT1A10, ATP6AP2, OR7C2, OR13C8, PER2, EIF3G, DPEP2, B4GALT3, XCL1, ABRAXAS1, VXN, OR51A7, SLCO1B1, PTTG2, OR6C68, OR14L1, KRTAP9-1, AZIN2,
AK2, GFM2, IQUB, TMEM216, SLC2A3, BFSP2, SPDYE18, CD163, RFC3, OR4C12, LRTM1, TRAPPC2, OFD1, ZNF473, OCM, CNTNAP4, LIPM, ZBTB3, SERPINA2, AP2S1, SCG5, ERCC6L2, KCTD16, MCAT, ZBTB42,
MSS51, MAGOHB, RBM10, CD80, FAM110A, CYP3A43, LSG1, SMAP1, ALDOC, SPRR5, UFL1

Gene list: FOS::JUNB
Link: https://jaspar.elixir.no/matrix/MA1134.2
